Organism: Sus scrofa
Source: Gene Ontology annotations
Aspect: biological process
Evidence codes: IEA electronic annotation

Genes annotated directly (1):
- PINK1 (PTEN induced kinase 1): involved in, IEA

GO term: negative regulation of hydrogen peroxide-induced neuron intrinsic apoptotic signaling pathway
Any process that stops, prevents or reduces the frequency, rate or extent of a hydrogen peroxide-induced neuron intrinsic apoptotic signaling pathway.
Identifier: GO:1903384
Synonyms: down regulation of H2O2-induced neuron intrinsic apoptotic signaling pathway; down regulation of neuron intrinsic apoptotic signaling pathway in response to H2O2; down regulation of neuron intrinsic apoptotic signaling pathway in response to hydrogen peroxide; down-regulation of H2O2-induced neuron intrinsic apoptotic signaling pathway; down-regulation of neuron intrinsic apoptotic signaling pathway in response to H2O2; down-regulation of neuron intrinsic apoptotic signaling pathway in response to hydrogen peroxide
Parent terms: is a negative regulation of oxidative stress-induced neuron intrinsic apoptotic signaling pathway; is a regulation of hydrogen peroxide-induced neuron intrinsic apoptotic signaling pathway; is a negative regulation of intrinsic apoptotic signaling pathway in response to hydrogen peroxide
Regulates: negatively regulates neuron intrinsic apoptotic signaling pathway in response to hydrogen peroxide
